Disease: familial hyperinsulinemic hypoglycemia 3
Species: Mus musculus
Database: Rat Genome Database disease ontology annotations
Description: A hyperinsulinemic hypoglycemia characterized by autosomal dominant inheritance of a reduced threshold for insulin release and hypoglycemia induced by fasting or protein rich meals that has material basis in activating mutations in the GCK gene on chromosome 7p13.
Identifier: DOID:0070216
Synonyms: HHF3; hyperinsulinemic hypoglycemia due to glucokinase deficiency; hyperinsulinism due to glucokinase deficiency
Parent terms: is a autosomal dominant disease; is a hyperinsulinemic hypoglycemia
Evidence codes: IAGP association of genotype and phenotype; ISO sequence orthology

Genes annotated directly (1):
- Gck (glucokinase): IAGP from MouseDO; ISO from CTD; ISO from OMIM; 1 more
